pheochromocytoma/paraganglioma syndrome 3
Saccharomyces cerevisiae S288C, Alliance of Genome Resources disease annotations

A paraganglioma characterized by the development of neuroendocrine tumors, usually in adulthood that has material_basis_in heterozygous mutation in the SDHC gene.

Identifier: DOID:0061218
Synonyms: extraadrenal pheochromocytoma and cervical paraganglioma; familial extraadrenal pheochromocytoma; familial glomus tumors 3; hereditary extraadrenal paragangliomas; Paragangliomas 3; PGL3
Parent terms: is a Hereditary Paraganglioma-Pheochromocytoma Syndromes
Evidence codes: IEA electronic annotation

Associated genes (2):
- SDH3 (succinate dehydrogenase cytochrome b subunit SDH3): implicated via orthology, IEA based on SDHC (Hsa)
- SHH3 (protein SHH3): implicated via orthology, IEA based on SDHC (Hsa)
